17325667-Table3a
Homo sapiens, Harmonizome dataset GeneSigDB Published Gene Signatures

Study: PMID:17325667
Link: http://genesigdb.org/genesigdb/signaturedetail.jsp?signatureId=17325667-Table3a
Set type: PubMedID
Association: gene-PubMedID associations by PubMedID of publication reporting gene signature
Measurement: association by data aggregation

Genes (17):
KLHL24, DDIT3, NFIL3, MYC, CCN1, DUSP5, PPP1R15A, CRYAB, ATF3, MAFF, SOD2, CTTN, GDF15, GEM, GADD45B, DUSP1, HSPA6
